Organism: Homo sapiens
Source: CellMarker 2.0
Tissue: Skin
Condition: normal

Marker genes (14):
- ITGB1 (integrin subunit beta 1): reported as CD29; company (PMID )
- CSPG4 (chondroitin sulfate proteoglycan 4): reported as MCSP; company (PMID )
- CD200 (CD200 molecule): company (PMID )
- YAP1 (Yes1 associated transcriptional regulator): company (PMID )
- CKAP4 (cytoskeleton associated protein 4): company (PMID )
- Nestin: company (PMID )
- KRT15 (keratin 15): review (PMID 33462494)
- Frizzled-3: company (PMID )
- ITGA6 (integrin subunit alpha 6): reported as CD49f; company (PMID )
- Cytokeratin-14: company (PMID )
- Frizzled-7: company (PMID )
- Tenascin C: company (PMID )
- CD34 (CD34 molecule): company (PMID )
- Frizzled-2: company (PMID )

Cell type: Epidermal stem cell, Skin
Cell Ontology: CL:1000428
Papers: BET bromodomain inhibitors regulate keratinocyte plasticity. Nature chemical biology 2021 (PMID 33462494)
